Set: H2BK120ac_H9 (part 2 of 2)
Species: Homo sapiens
Database: Harmonizome dataset Roadmap Epigenomics Histone Modification Site Profiles
Set type: histone modification site profile
Association: gene-histone modification site profile associations by modification of histone near gene in cell or tissue
Measurement: histone DNA-binding by ChIP-seq

Genes, continued:
RABL6, CFAP68, SNW1, CASP9, RPF2, MRPS31, VSIG10, RSL24D1, GNG7, POC5, SMARCE1, UBL7, ZSCAN31, AP5Z1, DNA2, YES1, NAA25, LDAH, DDIT3, PLEKHG6, CCT2, WSB1, CEP85, CHP2, PINX1,
GOLM2, ZFP82, ODR4, UTP23, CDC45, ISOC2, CARNMT1, CRTC1, SLC39A9, PKIG, SLC25A28, BCCIP, ZBTB20, PTK2, USP8, C1orf220, UBE2D2, SLC44A3, CFAP210, PCNT, UQCRB, ERRFI1, ITPRIPL1, VPS37C, CFAP119,
NTMT1, STARD5, KDSR, MYBL2, ST20, COG5, SLC35D3, SLC13A3, CCDC180, EPN3, ZNF814, NDUFAF5, DBT, CTNND1, ENPP5, WHRN, PDCD4, TEX22, ATP6V1E1, CCNB2, MBTPS2, RAB5A, KIF5B, AKAP3, ZNF48,
STRIP1, EMBP1, RPL7L1, RBM4, P4HB, PGAP4, TTC8, SLC25A1, ADIPOR2, EBPL, SPATA17, TINF2, TSKU, MICU3, ZNF487, CANX, NDUFB5, RANBP3, ZFP69B, DDX46, CLXN, TSG101, ZNF682, SOWAHC, RTKN2,
GRAMD2A, NOL11, MACROD1, HSD17B14, PDK3, HSD11B2, BUD23, SMURF2, NUDT16, PDE7A, NFATC4, GOLT1B, UBE2Z, ARHGEF2, DHX35, LARS2, AOPEP, RBM47, MTO1, MSGN1, RMRP, DGAT2, FANCL, GJB7, UBAP2L,
PPFIBP1, MTMR2, ZFAT, UQCR11, HAUS2, MRPL27, CHCHD10, ZSCAN12, AIFM2, RAB10, AARS2, BLOC1S6, PDCL, YIPF4, MSL3B, DAGLB, PUF60, G6PC3, TMEM131L, SLC9C1, CNTLN, SAXO4, RPUSD2, BEST1, SPAG5-AS1,
ODC1, ATP6V1D, ZNF790, UBA6, FEN1, MAPK8IP3, CITED2, ANKFY1, EIF5, SPIB, ZNF461, HACL1, FBXO47, CTSC, MBTD1, ZNF3, DNAJC11, ARL14EP, ZNF69, RRP7A, NAA15, APIP, UBE2G2, DDX41, RCN2,
SLC12A8, OBSL1, MAT2A, ZFX, FUCA2, CCNH, CDK2AP2, PAK2, TRMT44, MIR3154, FASTKD4, TCF15, DEDD, CENPH, NCAPG2, ARF6, ZRSR2, NUP85, RIMOC1, H4C9, STRADA, NUDT3, PRELID2, PIP5K1A, LOC256880,
PIK3R4, GADD45A, UBE3A, PTPN2, DET1, FAAP24, LHFPL2, FAM174A, PYROXD1, USP36, PATJ, PIGC, NOL12, GLG1, SLC7A5P2, DEPDC1B, MAD2L2, NFKB1, CDC23, CHM, RPL35, USO1, DSG2, NUSAP1, C17orf100,
MTOR, GIN1, DNAJC2, SNRPE, LOC100133315, GON4L, PRKN, RNMT, TFB2M, UHRF2, PJVK, GLUL, ZNF568, NUP62, PPIA, ATIC, POMK, RAB5IF, BRMS1, STAT5B, ZNF625-ZNF20, CHLSN, ETF1, HSF2, C5orf63,
MIB2, PCDHA4, EMC2, CACNA2D1, ZNF514, RGS7BP, MAP4K2, ACTG2, ZSCAN16, CNDP2, LDLRAP1, TM7SF2, LRRC20, ARID4B, DNAJB2, BCL2L2, SPRYD4, RPL14, HSPA13, GUF1, AATF, UAP1, ZNF70, ERLEC1, PPP6R3,
DDX39A, LRRC34, TMEM144, GAS2L3, C22orf23, MIR4734, PYGL, MTRF1L, REPIN1, COA6, VDR, TMEM267, SSU72, FLJ13224, RAB15, LIN52, EIF4G3, MSRB3, INTS11, ELOVL7, DICER1, STK16, POR, PLAT, TIMM10B,
MCM3AP-AS1, STXBP4, ZNF189, FAM3C, RPP14, CTPS2, PRM1, DCAF1, LOC100128398, MRPL19, EIF4G1, CILK1, TMEM68, HARBI1, SLC22A20P, RNU4ATAC, CCNT2, TTC32, STAM, POLR3K, RPS24, GORASP1, NSMCE3, FXR1, PYCR2,
GLB1L, BTBD17, DNAJC18, LRRC61, TTC21A, C2orf42, ZNF783, RAB11FIP5, ZFAND5, CFDP1, ZC3H15, RIPK2, RNF112, DXO, CXCL2, FAM135A, NEK4, SYK, MDH1B, SDHD, HAUS4, ZFP36L2, KCNF1, CRIP3, KNSTRN,
IFI27, SYNRG, PFKL, ST20-MTHFS, MRM3, RHOH, LOC441242, DPY30, UQCC2, GANC, KCTD5, EXOSC1, ARHGEF3, PDAP1, KLRG2, COPS5, ACAA2, CCDC110, SYCE2, TMEM258, TMEM91, RGS17, RBBP5, BOD1, MEPCE,
WDR1, SLC25A11, KDM7A, SNHG32, DCTPP1, ZSCAN30, RELL2, SMARCB1, ZNF213, SLC11A2, IPO13, GOSR2, UFSP2, ACTN4, MED1, BCL2L2-PABPN1, MTCH2, FKBP2, HPCAL4, MTARC2, ZNF271P, NAGK, TTI1, WDR33, POLR2F,
SPTSSA, SLC60A2, GUK1, CRTC3, TWNK, UBA2, BROX, JADE2, SRSF9, TMEM45A, C1orf174, TAF10, DDX20, PRMT9, CAAP1, RMP64, CS, FHOD1, NECAP2, FGF2, GORAB, POLK, KLC1, PPP4R3B, LCORL,
DUS2, MIR320A, LATS1, CSF1, VPS13A, SFPQ, SLC22A7, LTBR, CCN1, THAP7, GTF3C5, YBEY, COG7, CLN5, ANKRD42, HNRNPH1, BTD, SLC25A27, CEP170, RNPC3, BCDIN3D, LAMTOR5, USP43, FDPS, REXO2,
MIR4770, GATC, TRMT61B, MED20, ZNF274, ARHGEF9, MSANTD3, LCTL, FLT3, LOC100128531, PLAAT5, FXYD5, CDK1, TRAF6, TM7SF3, BTF3L4, BTBD9, HROB, SMC3, DLGAP1, ART5, NUMBL, TRIM13, MARCKS, TXN2,
PTGR2, DENND3, PDHX, RPLP2, PREPL, NECTIN3, ZCCHC9, ARHGAP21, FAM120B, ASNS, CPNE1, GPR19, MIR611, MRPL43, DBNDD1, IKZF4, RBFOX2, LOC728752, SBF2, COL1A2, FBXO30, PFN1, AP3B1, PRRC1, PHC3,
COQ10B, TRIM33, PET117, COX19, PDE2A, LPP-AS2, DCPH1, GOLT1A, COX7A2L, ZFP2, CRISPLD1, GABPB2, DBIL5P, EXD2, COLCA1, STPG2, NAGLU, UBXN6, NDUFB2, MRPL55, RPS27L, RAB42, ABHD14B, RAVER2, PRPSAP1,
ZC3H8, CCN3, LOC100506207, POP7, MLF2, PILRB, LACTB2, PARD6A, KIF15, DARS2, ACTR2, STMN1, SH3PXD2B, CFAP251, BATF2, SETD6, AFG3L1P, WBP1, C2CD4C, TNFAIP8, BORCS8, CBLL1, CBS, NUP54, NAB1,
NDEL1, CREBL2, RPS3A, PPP1CC, EIF4A2, PDGFD, NKAIN4, ZC3H14, MBD3, SLC35A5, NUP155, PLEKHH1, ATP6V1H, TMEM11, ARG2, MRPS15, ZMAT4, SUPT3H, TCEAL9, C16orf46, HADHA, METTL23, SLC35F5, AEN, SNRPB2,
CHMP3, GRWD1, IRAK1BP1, AGBL3, ZNF625, RSPH4A, FBXO16, NR4A2, KPNA4, ZNF277, THG1L, FGF23, C10orf53, ZMYND12, DSCC1, MYBPC2, ZNF610, CALM3, EIF2D, APBB3, CIMIP5, CPQ, TCTA, CCDC28A, HMGCL,
ZIK1, ACOX3, ETNK1, ZFPL1, DIDO1, LOC100268168, GNB2, EID1, POMT1, THAP7-AS1, PHF20L1, RECK, GTF2B, ORC2, GOLGA2, FBXO45, DCXR, KMT2A, KLF3, MELK, MAPK10, GIPC2, KCNE4, SAT2, CEP126,
ELOB, MYL6B, RPL26L1, TGM6, FRZB, RRAGA, PTPN1, ERBB2, GNG3, SSR3, KAZN, FLACC1, FCHO2, FAM13B, TCP11, IP6K2, ARF3, WDR43, ILRUN, C9orf40, LSM1, SERAC1, CALM1, KLHDC10, LARP4,
COMMD10, PCSK9, SEC61G, ING3, SKA2, PRKACB, SCYL3, CHRNB4, GAS5, BAZ1B, ARAF, MIR4523, MRPL1, ADAMTS19, POLR3F, UBAC2, UNK, RUVBL2, GMPR2, RPL38, VASH1, RANGRF, TYMS, C1orf53, PCMTD1,
IFT22, APTX, IGFBP5, OCEL1, ZSWIM7, TM2D2, TRMT112, SLC15A3, TMEM167A, DZIP3, MAP3K13, MIR99B, FBXO24, ZNF749, MAK, C6orf141, CRKL, STEAP2, COG8, TMF1, NDUFAF2, NMU, SEPTIN3, EIF2A, NUFIP1,
SYNCRIP, SMNDC1, SLC35A4, PFDN1, FKBP7, ZNF215, RAD23B, PSMA2, B3GNT9, RBM22, ARHGAP5-AS1, NUP107, MYD88, SCARB2, RCBTB1, RANBP2, CRCP, EYA1, LOC100507564, MAGOH, HIRIP3, RPS20, SMCR8, SNRNP200, KDM5A,
PDIA4, MIR4707, SDHAF2, ZNF252P, PAN3, ITGB1BP1, TINAGL1, CLHC1, CCDC6, ACBD3, CSNK2A1, CCT6A2P, S100A13, RIOK1, STK38L, GINS3, POLD3, XKR6, TFB1M, IDE, PICK1, PSPH, CBX5, PLAC9, C6orf132,
DBI, MTFR1, RPL5, AASDHPPT, KHDRBS2, CDCA7, MIR1292, PSAP, TBX1, SLC25A35, SLC25A40, TMEM217, MCRS1, ZNF566, HMOX2, SDR39U1, SNORD12C, RAB2A, CFAP43, LMBR1L, CIPC, CCDC38, SUPV3L1, CPLANE1, TTC14,
MCL1, ENPP1, TMEM216, SLC13A4, NUDT16L2P, RBM4B, SERP1, SIRT4, UBE3C, PKIB, CACNG7, MRPL12, ZNF135, EGR1, ANO6, ERCC6L, TMX4, ITM2B, MACROH2A2, CNTN2, WDR83OS, JMJD1C, GABARAPL1, IQGAP2, RPL7A,
PYM1, TIPRL, SET, SPG7, LRRC27, H4C8, SHPK, MMS22L, COG3, G2E3, VCL, TARS2, ATF4, GTF2E1, ACBD5, SUPT16H, NOAZFP, SELENOW, NOD1, TENT2, YARS1, SLC25A37, RPL15, SETDB1, DHRS1,
ZNF398, EGR4, CYB5R1, PAPSS2, CCDC87, NOP56, RBM14-RBM4, NEXN, CPSF3, SARS2, MEDAG, MIR760, PEF1, SCARF1, SEM1, ZNF763, WWP2, TRIO, PDCL3, BAG3, ACAD9, NIT1, PPP4R2, ZFYVE16, CACYBP,
PLBD2, TSLIG3A, NUP205, SUGT1P3, ST3GAL1, PNPO, PSORS1C2, ARMC3, PYROXD2, RIOK2, RBPMS, WDR89, PFAS, MYO10, MPHOSPH10, VAMP4, ZFAND6, RFC5, EDIL3, SIPA1, POLE3, NDUFV1, TRAF3IP2-AS1, ANAPC15, ME1,
SLC35F2, MRPL32, DUSP18, PIK3R2, PCNP, STAT3, PFDN2, TRAPPC10, AFG2A, MTF1, TRMT11, LOC100270746, PRC1, ADAT2, LRRC8C, CAMSAP2, TRUB1, RPA2, PPIG, BTBD1, C5orf15, NDUFB4, RAD17, TEKTL1, PPP2CA,
BCAN, GNL3L, NLRP14, ZNF784, RPLP1, ZNF474, ALG1, MIR3184, BCL2L13, GNAO1, MFSD6L, NDUFS8, RTBDN, CPTP, DENND4A, MIR92B, RNASEH1, CAPG, NSRP1, HDHD2, SCAMP1, SKIC8, RPL39L, MKRN2, ADPGK,
SLC35G2, WARS2, TATDN1, MARCHF5, HDGFL3, FAM110C, POFUT3, ATG16L2, ZCCHC8, ARRDC4, MED7, SUPT6H, TTLL5, MREG, DPYSL3, FAF2, CDC20, CHKB, ATG16L1, TRPC1, NDC80, PPM1G, ABI1, RFX5, HEXIM2,
TSC22D2, TSPAN17, ARPC5L, ATG4B, PRTFDC1, DDHD1, TERC, OCIAD2, BNIP2, ENAH, FGF1, CAMKMT, C3orf38, RPAIN, GMNN, SAP18, OSBPL9, NDE1, CDK17, ATF7IP, YAE1, MTG2, NPPC, SLC35G1, RAB39A,
DMAC2L, F2R, KBTBD3, GINS1, RNF180, PARVA, ITPKC, STRAP, RCHY1, YWHAQ, KIF1C, ACACA, UBR4, PML, CMKLR1, ITM2C, METTL16, GPCPD1, FASTKD2, RNF122, SPG11, ZNF830, XPOT, TIGD1, CDK5RAP2,
LINC00574, BMP2K, PIN4, MIR2110, CYRIB, DMC1, KIF2A, HAS2-AS1, HJURP, TSEN15, USP45, MOB1A, ATP10A, SLC19A2, GMCL1, PDP1, HIRA, BBS10, PUDP, RBM18, ATG9A, RCC2, ZNF670, FAM174B, QTMAN,
ESRRA, METTL13, SNORA50C, STMP1, RUVBL1, RNF168, CLDND1, MMP16, POLR2K, RFC2, NDUFB7, VAV3, SEMA4B, CCNA2, MRPS26, RPS11, DLEU1, NUB1, TMX2, PEX13, HDAC1, PRRC2C, ST13, CSTF1, DPH3,
KDELR2, WDR53, PGAM2, ZNF273, TBC1D7, MYL12A, SHLD1, ATP23, CDS1, HERPUD2, ADI1, TIMM8B, GNG2, PGM2L1, KDM5C, SEC62, DCAF16, MRPL22, PNKD, CENPBD1P, ATM, HELQ, HECTD1, GDF3, METTL25,
CCDC163, NRDC, ETV5, KHDRBS1, PRR13, ACTA1, SIK2, RPL32, CREG1, C2orf68, CENPL, PLAGL2, MAP2K1, NAA40, EXOC7, RPS25, LETMD1, UPK3B, ESD, GLOD4, DUS3L, CUL4A, KLHL27, SF3B5, OSER1,
ERC1, GLRA3, ZNF789, ARHGEF40, PRR11, CCDC186, TM9SF2, CAGE1, ZNF84, FHIT, MCCC1, SNORD15A, IGF2BP1, HDHD5-AS1, AIG1, CHN1, RPL22L1, PPCS, ZNF236, SLC16A1, FIZ1, GOT1, ZFP62, ZFP14, PI4KB,
GNL2, HNRNPA1, SLTM, RBMX, NCOA6, RPPH1, COL4A5, PTCD2, PEPD, SLC17A5, SNRNP35, PIGF, BLMH, ELP1, SCAF4, USP13, LENG8, RAD51, SHCBP1L, SIPA1L3, CORO1B, CCT5, PBDC1, SH3RF1, MAPK6,
CCDC63, PLA2G6, GPR137C, C9orf43, PSMB1, SPEM1, LIMS1, C11orf52, CCDC122, LOC100288846, TMEM179B, TUB, ZRANB2, WDR82, NUP58, MIR570, GPX7, ZNF93, DNM1L, MIS18A, ZNF670-ZNF695, NT5C2, CAPNS1, MDP1, TCEAL3,
EFNA5, KLHDC2, LGALS3BP, ARNT, EPS8, SNAPC1, NCOA5, ENO1, CFL1P1, PPP1R16B, MARK1, F11R, CMTR1, NIPBL, MIR933, ZSCAN22, CRYZL1, NR6A1, ANKRD13C-DT, DYNLT5, B4GALT4, PSMC5, TRIM45, CIMAP1C, SLC25A6,
CFAP298, LRIF1, ZMYM4, ZNF710, RNASEH2B, RSF1, RPAP2, AFMID, LINC00339, CHCHD1, SLC38A6, PSMC3IP, STK38, TGS1, RAVER1, OSTM1, DISP3, SSPN, ZNF22, ADSL, RTL6, SESN2, DARS1, PTGES3, RPL36A,
SORL1, B9D1, OLFM2, EIF4G2, MIR4741, DNAJC28, ACTR3, PDZRN3, PEX3, MTMR12, MKKS, ACTG1, ECI2, PRKDC, NDUFA13, PSD, RICTOR, PRKCI, TMX1, DYNC1LI1, DUT, MIRLET7E, KNOP1, METTL1, POFUT4,
AURKB, TMED10, DNAH7, MKI67, ZER1, ATP2C2, ADORA2B, ZSCAN25, CHST4, ELP5, MEST, TMEM37, RPL17-C18orf32, PREX2, M6PR, FFAR4, RIF1, IPO8, RABGGTB, CPS1, SIAH1, IBTK, SRSF12, WASL, TNNC1,
CNOT4, SNRPF, MAP3K12, SRD5A3, FTSJ3, DNAJA2, LINC00526, BRAF, SRSF5, ANGEL2, MYL9, RPS10-NUDT3, SOCS3, C1orf210, DNAJC10, COMT, ZWILCH, EIF4E2, ZNF414, ASTE1, DCX, MVD, ERCC1, ATPSCKMT, NCKAP1,
RNF2, VPS37B, DHDDS, AGK, MEGF10, TJP2, DBF4B, AURKA, UBTF, NRAS, WDR25, HSP90AA1, PIGG, SACK1G, HS3ST3B1, ARFGEF1, FGF14, UTP14A, MATCAP1, TRAPPC14, EIF3J, ADORA2A, DYRK2, ANKRD18B, MTRFR,
PLEKHA8P1, CCDC7, ZNF260, CA14, GRHPR, PRPF4, PIK3C3, PRPF38A, DNAJB1, TMEM234, FKBP10, OSBPL11, WDR86, ESR2, RSPH1, MRE11, PDK1, STX18, FSD1, SLC68A1, FN1, SLC44A1, XPO4, LAMA1, TMEM87B,
KIAA0753, PPIL4, BAG5, ABCF3, ALG13, COX20, AUP1, KHK, NADK, RAB3IP, ITGAV, AP1G1, BOLA3, PREB, TEK, CBX2, SHISAL2A, TBC1D19, SF1, CD82, PSME3IP1, POGLUT1, ECHDC1, CARINH, SLIRP,
SARNP, IFT52, KCNQ5, EEF1AKMT2, PRH1-PRR4, DNAAF6, TMEM39B, MED19, HPN, LOC100132215, RETREG3, IMPDH1, SRP54, TNKS, PPHLN1, TCEAL8, NOLC1, MRPL4, FBXO36, IMPACT, HNRNPD, MOGS, MAP4K4, ARTN, XRN1,
ZNF226, PALM2AKAP2, USP37, TADA2A, ZNF438, MRPL13, RNASEL, DESI1, ZNRD2, SOD2, EGFEM1P, NEDD8-MDP1, ZNF839, ZNF460, KCNN2, DHTKD1, STAG3, PCCB, CCDC9, SMYD5, ZNF577, GYS1, JAM2, MFSD2B, ZNF133,
NONO, H4C1, PRDM9, EXOSC8, BEND6, CLTC, RASSF2, FLVCR2, DBP, RPN2, CDCA7L, RPS26, CCT8, NUP210, SIKE1, SLC7A4, TMEM185B, KLHL12, ANKRD39, HMGCR, NOL8, ATP5PO, DECR1, CENPS-CORT, ATF7,
RTN4IP1, SIX5, RPUSD4, UBXN7, PRKRA, OSBPL1A, RAET1K, C11orf71, SELENOK, ZNF678, CEP83, FAM149B1, TIPIN, ACOX1, ZDHHC4, COQ5, KIF24, KDM1B, VTI1A, SH3GLB1, EIF4H, IMMP1L, CCAR1, EZH1, PGAP3,
ATP5MG, CR1, RAB33A, XAB2, ARL1, FAIM, RBM33, RAP1B, SEC24B, GPN1, ZNF266, HNRNPDL, AGL, VPS45, RPL23, FAM181B, RSL1D1, SMG5, CORO2A, SUZ12, ORMDL2, ARL6IP6, TMEM268, ATP6V0C, ZCRB1,
CIP2A, BLM, KLHDC4, CLNS1A, DDX5, ZNF701, IPO9, SMIM5, UIMC1, UACA, RPL18, C19orf25, EMC8, DCTN6, ADNP, RGL2, REL, KCNC4, NOCT, BNC2, NFKBIZ, PLPP6, TOMM70, METTL6, SYF2,
RNF138, SLC7A6, CYB561, ST6GAL2, CACHD1, KCTD3, RB1CC1, NAMPT, LINC00482, TAB1, WFIKKN1, RCAN3AS, CX3CL1, CCDC9B, KRTAP5-9, ADGRA3, ZNF490, DPY19L4, SEC14L1, LAMB3, CASD1, LOC730101, NDUFB1, ITGB8, TMEM14B,
ITPR2, LDB1, N4BP2, ANKRD28, MARF1, XRCC6, GLIPR1L2, MCMBP, EFS, VPS18, SOCS6, FZR1, INO80E, ZFP91, TCP11L2, SF3B3, UMPS, CYP4V2, MCTS2, ZNF121, ASB16, LSG1, HIF3A, ARL13B, BSDC1,
SLCO2A1, CENPV, TOX, PTDSS1, FNIP2, TOMM6, USP9X, TOMM40, SYT1, AP3B2, LTV1, TMEM186, TYW3, ERMARD, ADGRL4, PHETA1, COQ9, SNRPD1, DMAP1, IDI1, XPR1, PTRH2, CAVIN1, GPBP1, LINC00265,
TBC1D16, DYNLT2, NEBL, CSNK1E, YTHDC1, HACD1, ARNT2, KPNA3, TRAF5, CCNT1, CEP57, DIS3L2, OGFOD2, ATP5PD, REM2, OSGIN2, SLF2, CCDC107, KIAA1143, MRPS2, PEX7, ALKAL1, SRSF2, RASSF4, TXLNA,
IGFBP7, INTS8, SNTB1, PREP, NDUFS5, ZNF829, QTGAL, SACM1L, CLK4, GPR135, CGGBP1, SRXN1, LINC00612, TSPAN3, ATXN1L, FRS2, EDC4, SPC25, THOC6, SRSF3, MYBBP1A, NECAP1, SUV39H2, SLCO4C1, DDIT4L,
CDCP1, PSMA5, MGAT1, MRPS7, SIRAL1, SGMS2, RASL12, KCNAB3, CNOT1, CHRDL1, RNF32, TTC23L, MGC72080, MYO7A, TLCD3B, HYAL3, CEP250, CRADD, RAB21, UBE2L6, GHITM, HSPA2, CAPZA1, AMPD3, MTHFD1,
SLC35B3, DIPK2A, FOXN2, CD58, USP48, EML4, MRPS9, HUS1, TEX10, MORN2, GTPBP8, SORBS3, KIAA0586, CCDC14, RPL11, TMEM256, FBXO34, UBR1, USP22, YDJC, MTG1, MRTO4, FAM133B, LOC100130691, RMDN1,
FAM13C, C16orf95, CDKN2AIP, CYCS, EFHC1, ZNF582, DRG2, DNAH6, TTK, RAPGEF6, FARS2, SMG7-AS1, RAP2C, NEDD1, LOC100289511, IFT70A, ZNF263, REEP3, MIR3917, AKT1S1, ACTMAP, CLINT1, NDUFB6, SYTL2, LCLAT1,
CAPN3, FOSL1, SBK1, FBXL4, MIR4669, RPL17, CYSTM1, GSAP, WDFY3, ZBTB40, DNTTIP2, TMEM147, SLC5A7, SLC2A8, CLOCK, CYP2S1, IST1, EFTUD2, LRCH3, PHOSPHO2, CAPN10, PDSS2, LEMD3, KRIT1, PDLIM1,
KXD1, LATS2, INTS7, RBX1, PMM2, GBA1LP, INTU, H2BC10, ILF2, RBMXL1, PCBP1, LYL1, PRDM14, MINDY4, RAB31, CCT6A, SLC9A1, JOSD1, C17orf107, ARL2-SNX15, NDUFA5, RAD54B, IGF2BP2, TBL1XR1, XPNPEP1,
TRIP6, MAP3K11, NUP50, MRPS35, ZDHHC6, CFAP221, DTL, ARL3, PRR14, ADCY6, PPIL1, FLII, NDUFA1, PGM2, ING4, RPL12, EAF1, CD46, NAF1, APMAP, GLCE, ZNF542P, MAGED1, POLI, RPS21,
CCDC77, CDCA3, CCNG1, RASD1, TDP2, DGCR8, C1orf115, DDRGK1, GSTA4, UXT, ZNF207, CPAP, ANKRD50, ADK, CISD2, DCTN4, CHAF1A, TTC17, GTF3C2, FRMD6-AS1, HIGD2A, YBX2, ERH, PCCA, THOC7,
PTRHD1, MIER1, RNF121, UQCRC1, ZNF302, SLC25A33, AHCTF1, MRPL42, SERINC1, ZC3HC1, PANK3, GUSBP5, MICOS10-NBL1, CEMP1, RAD50, CTNNB1, MMP19, ZC3H6, PRDX5, SND1, AHR, C11ORF48, RPL7, ACCS, RPS6KA5,
SLC25A36, RASAL2, DRC8, SEH1L, TNS3, PRKAB2, NF1, DNAJC27-AS1, NHLRC4, VWCE, CSTF2T, ZNF688, PSMC3, MTMR7, SFXN3, ATE1, CHD2, POLR1B, RRP12, PRKAA1, RCC1L, CALU, PPT1, IL5RA, MTMR10,
USF3, DGCR2, RPS10, CHCT1, KANSL2, ASL, MSL2, CHST13, SLC35E4, TMEM256-PLSCR3, LINC00471, SPATS2, MIR4665, GCFC2, MAD2L1BP, DCAF15, SOCS4, GLMN, GTPBP10, PC, FAM111A, GNL3, NUDT9, TFAM, FBXO8,
IDH3B, ATP2C1, SNU13, SRP9, UBAC2-AS1, EXOSC2, DNAJB9, MIR564, FCSK, RPL21P28, GPX1, CIMIP6, TOP1, FAM151B, LINC00310, SPATA32, GNMT, DLD, USP16, COQ10A, PRPF31, NRDE2, C1orf74, CCPG1, DNAJC15,
ASPSCR1, IL23A, WDR35, RAP1GDS1, TMSB4X, LOC100507250, AXDND1, RDX
